ESCO1
Homo sapiens, miEAA, NPInter mature

microRNAs (56):
hsa-miR-1226-3p, hsa-miR-1252-5p, hsa-miR-125b-2-3p, hsa-miR-1284, hsa-miR-1297, hsa-miR-1305, hsa-miR-130a-3p, hsa-miR-136-3p, hsa-miR-140-3p, hsa-miR-144-3p, hsa-miR-154-3p, hsa-miR-15a-3p, hsa-miR-183-3p, hsa-miR-1972, hsa-miR-204-5p, hsa-miR-20a-3p, hsa-miR-211-5p, hsa-miR-221-3p, hsa-miR-222-3p, hsa-miR-26a-1-3p, hsa-miR-26a-2-3p, hsa-miR-26b-3p, hsa-miR-3074-3p, hsa-miR-323a-3p, hsa-miR-335-3p,
hsa-miR-373-3p, hsa-miR-411-3p, hsa-miR-421, hsa-miR-4272, hsa-miR-4305, hsa-miR-431-3p, hsa-miR-4328, hsa-miR-449b-3p, hsa-miR-505-3p, hsa-miR-541-3p, hsa-miR-544a, hsa-miR-548a-5p, hsa-miR-548b-3p, hsa-miR-548c-3p, hsa-miR-548d-3p, hsa-miR-548h-5p, hsa-miR-548i, hsa-miR-548j-5p, hsa-miR-548k, hsa-miR-548l, hsa-miR-548n, hsa-miR-548w, hsa-miR-552-3p, hsa-miR-559, hsa-miR-562,
hsa-miR-576-3p, hsa-miR-588, hsa-miR-590-3p, hsa-miR-630, hsa-miR-656-3p, hsa-miR-877-3p
